# PMC7013742 F2

Organism: Homo sapiens
Source: Enrichr library PFOCR Pathways 2023
Set type: genes read from a pathway figure of a published paper
Resource: https://pfocr.wikipathways.org/

Genes (13):
- ABCC8 (ATP binding cassette subfamily C member 8)
- BAX (BCL2 associated X, apoptosis regulator)
- CCL12
- CCL2 (C-C motif chemokine ligand 2)
- GFAP (glial fibrillary acidic protein)
- HIF1A (hypoxia inducible factor 1 subunit alpha)
- MMP9 (matrix metallopeptidase 9)
- NOS2 (nitric oxide synthase 2)
- PARL (presenilin associated rhomboid like)
- SP1 (Sp1 transcription factor)
- TLR4 (toll like receptor 4)
- TRPC3 (transient receptor potential cation channel subfamily C member 3)
- TRPM4 (transient receptor potential cation channel subfamily M member 4)

Study: PMC7013742
